Organism: Homo sapiens
Source: ChEA3 tissue library, other lower GI
Content: genes co-expressed with the factor in samples of this tissue

Co-expressed genes (300):
HOXA11, WT1, SALL1, TSHZ3, RNF144A, HOXD10, FOXL2NB, MOXD1, CHST3, SLC39A6, GDF7, SLFN11, PTK7, JAZF1, TMEM132B, SULF2, TBX3, PLPPR4, STK36, TMEM39A, PRRX1, STT3A, FAP, GABBR1, HOXA9,
MAP3K12, NR2F2, SNAI2, NRP1, ABCC5, ATXN1, AADAT, BACE1, RNF150, QSOX2, ANXA5, UBFD1, ATXN10, COL7A1, CDK2AP1, NPR2, VIM, PHC1, DZIP1, ADH5, ARMCX2, MAGEC3, LONRF2, NIPAL2, MXRA7,
RCN1, STIM1, GREB1, LAPTM4A, CDC16, ELOVL5, MCC, ZNF532, SETD7, TSLIG3A, FOXJ2, SPIN1, SEMA5A, ATP2B4, TPST1, TCF12, PRCP, HGSNAT, MYOF, SPART, SLC2A10, ARHGAP21, AC073465.1, WNT5A, DPY19L1,
APBB2, TMEM26, CNTNAP1, DDR2, TRIM22, TBC1D4, SHISA6, EDA2R, STRADA, UBE2Z, MORF4L2, TEAD1, RCC2, RP13-685P2.7, ZNF436, PTCH1, TMEM200A, ARHGAP20, LEF1, ZKSCAN8, TPBG, ATMIN, FAM86MP, GLT8D1, ANTXR1,
CELSR1, ZNF251, SDC2, RCBTB1, CSRNP2, AC009336.19, GPR107, GTF3C4, INTS3, UBE2CP2, TMEM43, DCBLD2, NEMP1, ACVR1, PHTF2, SDK1, MARF1, DDX5, TBL1X, TUB, C21orf140, SH3PXD2A, PPP2R2C, DCPH1, F3,
SYNGAP1, ZNF275, EDNRA, ITGAV, SLC71A2, ERMP1, ALDH1A2, RP11-347C18.4, XPOT, GOLGA8A, KCTD7, PTPRS, PDGFRB, WNK1, CALML6, TSSK5P, PWWP3B, PRKD1, TRIM5, ADAM33, ATXN1L, ADAMTS12, TNRC6A, PTGR3, PDIA6,
TMTC1, RP4-614C10.1, TULP3, TWSG1, RP11-111F5.2, LRP12, TSPYL4, DDX42, RP11-242D8.3, SFRP4, NALF1, BBS2, RAI14, SGCB, KIF26B, SMARCA1, RP11-690I21.1, CRTAP, ARHGEF17, DCTN4, FZD6, EGFR, PCDHGA9, SPIRE1, WASF1,
POGZ, AC136352.3, PYROXD2, RBM24, SPARC, MMP14, LMO4, SUPT7L, PHTF1, TMEM132C, FADS2, NFATC4, CHSY1, NEK9, PRSS12, TPM4, PHLDB1, MEX3B, PIP4K2B, RP11-488L18.6, TRERF1, UBAP2L, AIDA, PKD2, NSMAF,
BNIP3L, AP3M1, HOXD4, SEPTIN2, FNDC3A, WDR19, DUSP7, NRDC, AC009977.1, PRKD3, SNCAIP, FKBP10, RAB23, FRMD6, PCDHGB2, GOPC, HNRNPUL2, IRS1, NID1, MINAR1, RBMS1, ZEB1, TCAF1, ATP6AP2, CREB3L2,
WDR75, TFAP2C, LUC7L2, FUS, TBC1D16, VANGL1, DAB2, ADCY3, STRAP, PIK3R3, SEPTIN11, ARMCX3, PPT1, SS18, CUL4B, TNKS, PRICKLE2, TMEM184B, CTD-2224J9.8, XPO7, S1PR3, GASK1B, HSPA12A, TXNRD3, MBNL2,
OSBPL9, SRSF6, ZSCAN26, ZNF740, RNF146, HTR2B, CDCA7, USP46, GARIN1A, OR7M1P, PLOD1, CLUHP10, CACNA1G, IGSF10, PRPS2, C14orf132, ANKRD28, TSPAN5, PLCG1, SLC35E2B, SH3PXD2B, WDR27, LONRF1, C6orf89, MTMR2,
FAM156A, PRRC1, TMEM268, AC006987.4, EWSR1, AC000078.5, UST, CALU, SEC61A2, UNC5B, DYRK3, SLC71A1, NT5E, APCDD1, EVC, FAM120C, SERINC3, UBA3, DPY19L3, CASC3, SRP68P3, SLC7A6, CUX1, STX2, NXNL1

Transcription factor: ZNF516 (zinc finger protein 516)
